Organism: Homo sapiens
Source: Enrichr library Rare Diseases AutoRIF Gene Lists
Set type: genes associated with a disease
Resource: https://amp.pharm.mssm.edu/geneshot/

Genes (12):
- C2 (complement C2)
- SUCLA2 (succinate-CoA ligase ADP-forming subunit beta)
- AGA (aspartylglucosaminidase)
- MMACHC (metabolism of cobalamin associated C)
- ACSF3 (acyl-CoA synthetase family member 3)
- CBS (cystathionine beta-synthase)
- SIRT5 (sirtuin 5)
- ACE (angiotensin I converting enzyme)
- MLYCD (malonyl-CoA decarboxylase)
- LCT (lactase)
- MMUT (methylmalonyl-CoA mutase)
- C3 (complement C3)

Gene set: Malonyl-CoA decarboxylase deficiency
